Organism: Rattus norvegicus
Source: miEAA, GO Annotations indirect mature

microRNAs (1):
- rno-miR-30e-5p

microRNA set: positive regulation of the force of heart contraction by norepinephrine (GO:0003061)
